Disease: Epithelial hyperplasia of skin
Species: Homo sapiens
Database: DisGeNET, all sources
UMLS: C0263641
Class: Disease or Syndrome

Score below 0.1, mostly text-mined (79):
IL17A IL22 EGF IL23A AREG DLX3 HBEGF EGFR FGFR3 IL1A IL1B KRT16 S100A1 STAT3 TGFA TNF LRIG1 APOC1 AQP3 CD34 CD44 CDK4 CCR6 CTNNB1 CYP26A1
DSC3 E2F1 FAT1 FGFR2 GABPA HIF1A IFI16 IGF1 IGF1R IL6 ITGA6 LGALS3 LIG1 SMAD2 SMAD7 MKI67 MMP10 MYB NFE2L2 NGFR PCNA PI3 PLA2G1B PLA2G2A PTPRC
RPE65 S100A8 CCL20 SFRP4 SLC2A1 TAT TGFB1 TIMP1 TYK2 UVRAG VEGFA TRPV1 PLA2G6 TP63 PSME3 POSTN CKAP4 IL17B IL20 IL20RB IL21 ELOVL3 ADGRV1 CD109 EPGN
MIR146A MIR184 MIR31 PERCC1
